# miR-409-3p

Organism: Homo sapiens
Source: TargetScan Human 7.2
Method: predicted from conserved seed matches in 3' UTRs; 8mer sites are usually the strongest, then 7mer-m8 and 7mer-A1

Predicted targets whose best site is 7mer-a1 (88):
ABI2, ALG6, ALX1, ANGPTL3, ANKRD13C, AP5M1, ARID3A, B3GAT2, BTAF1, C1QTNF1, CDC42EP4, CFL2, CHSY1, CLK4, CLYBL, CMC1, CPT1A, CRACD, CRISPLD1, DCUN1D3, DLD, DLL4, DPF2, DPP6, EIF3M,
EXT1, EZR, FAF2, FHL5, FXR1, GJC1, GLIS1, GMFB, GRWD1, HEXIM1, HNRNPR, HNRNPU, ITGB6, KCMF1, KIAA0087, KPNA4, LARP1, LGSN, LNX1, LOC101927727, MAP7, MDM4, MED12L, MEGF9, MSL2,
MSRB3, NDFIP1, NDN, NFE2L3, NRP2, NSA2, PAM, PATJ, PCDH17, PDHB, PLPP3, PPP2CA, PSMB5, RESF1, S1PR1, SCAI, SLC25A16, SLC2A12, SLC38A1, SLC6A6, ST6GALNAC5, SUMF1, TENT4B, TM9SF3, TMEM237,
TNNI1, TRIM5, TRMU, TSPAN31, TTC28, UBE2N, UQCC1, VANGL2, VGLL2, VMP1, ZFAND5, ZNF207, ZNF423

Predicted targets whose best site is 7mer-m8 (145):
- ABCA12 (ATP binding cassette subfamily A member 12)
- ACVR2B (activin A receptor type 2B)
- AIFM1 (apoptosis inducing factor mitochondria associated 1)
- ANKFY1 (ankyrin repeat and FYVE domain containing 1)
- ANXA11 (annexin A11)
- AP005482.1
- AZIN1 (antizyme inhibitor 1)
- BACH2 (BACH transcriptional regulator 2)
- BAK1 (BCL2 antagonist/killer 1)
- CALM1 (calmodulin 1)
- CAND1 (cullin associated and neddylation dissociated 1)
- CAPN5 (calpain 5)
- CCND2 (cyclin D2)
- CCNG1 (cyclin G1)
- CD96 (CD96 molecule)
- CEP41 (centrosomal protein 41)
- CEP72 (centrosomal protein 72)
- CITED2 (Cbp/p300 interacting transactivator with ED-rich tail 2)
- CLINT1 (clathrin interactor 1)
- CNTN4 (contactin 4)
- COL4A4 (collagen type IV alpha 4 chain)
- CPNE4 (copine 4)
- CREBBP (CREB binding lysine acetyltransferase)
- CRTAP (cartilage associated protein)
- CTNNA2 (catenin alpha 2)
- CWF19L1 (CWF19 like cell cycle control factor 1)
- CXCL1 (C-X-C motif chemokine ligand 1)
- CXCL3 (C-X-C motif chemokine ligand 3)
- DCLRE1B (DNA cross-link repair 1B)
- DCUN1D1 (defective in cullin neddylation 1 domain containing 1)
- DESI2 (desumoylating isopeptidase 2)
- DRC9 (dynein regulatory complex subunit 9)
- DSE (dermatan sulfate epimerase)
- EGR3 (early growth response 3)
- EIF4E (eukaryotic translation initiation factor 4E)
- ELF2 (E74 like ETS transcription factor 2)
- EXOC5 (exocyst complex component 5)
- EYA4 (EYA transcriptional coactivator and phosphatase 4)
- FAM168A (family with sequence similarity 168 member A)
- FAM193B (family with sequence similarity 193 member B)
- FGB (fibrinogen beta chain)
- FGF9 (fibroblast growth factor 9)
- GABBR2 (gamma-aminobutyric acid type B receptor subunit 2)
- GADD45GIP1 (GADD45G interacting protein 1)
- GADL1 (GAD like acidic amino acid decarboxylase 1)
- GATA2 (GATA binding protein 2)
- GHR (growth hormone receptor)
- GPBP1 (GC-rich promoter binding protein 1)
- GPR61 (G protein-coupled receptor 61)
- GRHL3 (grainyhead like transcription factor 3)
- GTPBP8 (GTP binding protein 8)
- H3-3B (H3.3 histone B)
- HMGN5 (high mobility group nucleosome binding domain 5)
- HNRNPK (heterogeneous nuclear ribonucleoprotein K)
- HS3ST3A1 (heparan sulfate-glucosamine 3-sulfotransferase 3A1)
- IPO7 (importin 7)
- IQCJ-SCHIP1 (IQCJ-SCHIP1 readthrough)
- ISY1-RAB43 (ISY1-RAB43 readthrough)
- KCNH1 (potassium voltage-gated channel subfamily H member 1)
- KLF12 (KLF transcription factor 12)
- LDAF1 (lipid droplet assembly factor 1)
- LHX2 (LIM homeobox 2)
- LIN7C (lin-7 cell polarity scaffold C)
- LLPH (LLP homolog, long-term synaptic facilitation factor)
- LMO4 (LIM domain only 4)
- LNX2 (ligand of numb-protein X 2)
- LRP6 (LDL receptor related protein 6)
- MAP1A (microtubule associated protein 1A)
- MAPT (microtubule associated protein tau)
- MARCHF6 (membrane associated ring-CH-type finger 6)
- MATR3 (matrin 3)
- MFN1 (mitofusin 1)
- MINDY2 (MINDY lysine 48 deubiquitinase 2)
- MME (membrane metalloendopeptidase)
- MPP7 (MAGUK p55 scaffold protein 7)
- MTMR7 (myotubularin related protein 7)
- MYCBP (MYC binding protein)
- NDUFB9 (NADH:ubiquinone oxidoreductase subunit B9)
- NEXMIF (neurite extension and migration factor)
- NFIX (nuclear factor I X)
- NMNAT3 (nicotinamide nucleotide adenylyltransferase 3)
- NR2F2 (nuclear receptor subfamily 2 group F member 2)
- NR4A2 (nuclear receptor subfamily 4 group A member 2)
- NUFIP2 (nuclear FMR1 interacting protein 2)
- ONECUT2 (one cut homeobox 2)
- PALM2
- PANK3 (pantothenate kinase 3)
- PARD6B (par-6 family cell polarity regulator beta)
- PCSK7 (proprotein convertase subtilisin/kexin type 7)
- PDK1 (pyruvate dehydrogenase kinase 1)
- PIP5K1A (phosphatidylinositol-4-phosphate 5-kinase type 1 alpha)
- PLXDC2 (plexin domain containing 2)
- PLXNC1 (plexin C1)
- PPM1D (protein phosphatase, Mg2+/Mn2+ dependent 1D)
- PRMT6 (protein arginine methyltransferase 6)
- PTGR3 (prostaglandin reductase 3)
- PTPRG (protein tyrosine phosphatase receptor type G)
- PYGO1 (pygopus family PHD finger 1)
- RBM12 (RNA binding motif protein 12)
- RCN2 (reticulocalbin 2)
- RPL31 (ribosomal protein L31)
- RPRD2 (regulation of nuclear pre-mRNA domain containing 2)
- RPS6KA3 (ribosomal protein S6 kinase A3)
- RSPO3 (R-spondin 3)
- RYBP (RING1 and YY1 binding protein)
- SASH1 (SAM and SH3 domain containing 1)
- SCHIP1 (schwannomin interacting protein 1)
- SCN1A (sodium voltage-gated channel alpha subunit 1)
- SCN3B (sodium voltage-gated channel beta subunit 3)
- SEC62 (SEC62 preprotein translocation factor)
- SEMA4F (ssemaphorin 4F)
- SEPHS1 (selenophosphate synthetase 1)
- SH3BGRL3 (SH3 domain binding glutamate rich protein like 3)
- SKIC3 (SKI3 subunit of superkiller complex)
- SLAIN2 (SLAIN family member 2)
- SLC22A7 (solute carrier family 22 member 7)
- SPRED1 (sprouty related EVH1 domain containing 1)
- SRI (sorcin)
- SRSF10 (serine and arginine rich splicing factor 10)
- SS18 (SS18 subunit of BAF chromatin remodeling complex)
- STYX (serine/threonine/tyrosine interacting protein)
- TANC2 (tetratricopeptide repeat, ankyrin repeat and coiled-coil containing 2)
- TBL1XR1 (TBL1X/Y related 1)
- TERF2 (telomeric repeat binding factor 2)
- TGFBR3 (transforming growth factor beta receptor 3)
- TIGD6 (tigger transposable element derived 6)
- TMED7 (transmembrane p24 trafficking protein 7)
- TMEM65 (transmembrane protein 65)
- TNIK (TRAF2 and NCK interacting kinase)
- TRIM33 (tripartite motif containing 33)
- TRIM71 (tripartite motif containing 71)
- TUSC1 (tumor suppressor candidate 1)
- TWIST1 (twist family bHLH transcription factor 1)
- UBE2D2 (ubiquitin conjugating enzyme E2 D2)
- UBQLN2 (ubiquilin 2)
- WRNIP1 (WRN helicase interacting protein 1)
- XRN1 (5'-3' exoribonuclease 1)
- ZBTB20 (zinc finger and BTB domain containing 20)
- ZC3H12C (zinc finger CCCH-type containing 12C)
- ZC3HAV1 (zinc finger CCCH-type containing, antiviral 1)
- ZDHHC20 (zDHHC palmitoyltransferase 20)
- ZFHX4 (zinc finger homeobox 4)
- ZMIZ1 (zinc finger MIZ-type containing 1)
- ZNF292 (zinc finger protein 292)
- ZNF70 (zinc finger protein 70)

Predicted targets whose best site is 8mer (83):
ADAMTS5, AFF3, AKIRIN1, AQP4, ATXN3, BTBD7, CDK8, CLNK, CREB1, CTSO, DENND2C, DONSON, ETV1, EWSR1, FAM120A, FAM135A, FAM216A, FAM229B, GAB1, GMEB1, GNAL, GPR85, GPSM2, HOATZ, IFTAP,
IRF2BP2, KANSL1, KCTD16, L3MBTL3, LIMS1, LINC01554, LRRN4CL, MFF, MMD2, MRPL35, MSH6, MTF2, MYLK, MYPN, NAT10, NECAB1, NKX2-4, NR3C2, NUDT21, NXPH1, ODR4, PAQR5, PARP6, PDHX, PDIK1L,
PHC3, PLA2G12A, PLD5, POMP, RAB10, RAB15, RAB39A, RAPGEF4, RDX, REPS1, RORB, SALL3, SAMD8, SCN11A, SLC44A1, SLC8A1, SPIN1, THOC2, TMEM242, TMEM267, TNRC6A, TTPA, TXLNB, UBE2W, UTP11,
YTHDF3, ZBTB8A, ZC3H13, ZEB1, ZFP28, ZNF366, ZNRF3, ZZZ3
